Organism: Homo sapiens
Source: GenCC gene-disease validity submissions

Genes (4):
- AMT (aminomethyltransferase): supportive (unknown, Orphanet) PMID:20301531
- GCSH (glycine cleavage system protein H): supportive (unknown, Orphanet) PMID:20301531
- GLDC (glycine decarboxylase): supportive (unknown, Orphanet) PMID:20301531
- SLC6A9 (solute carrier family 6 member 9): definitive (autosomal recessive, ClinGen) PMID:8183239 PMID:14622582; strong (autosomal recessive, Labcorp Genetics (formerly Invitae)) PMID:27481395 PMID:27773429; supportive (unknown, Orphanet) PMID:27773429; strong (autosomal recessive, PanelApp Australia) PMID:14622582 PMID:27481395; 1 more

Disease: atypical glycine encephalopathy
Identifier: MONDO:0015010
